Organism: Homo sapiens
Source: miEAA, Cellular miRNAome Highly expressed mature

microRNAs (7):
- hsa-miR-140-3p
- hsa-let-7f-5p
- hsa-miR-25-3p
- hsa-miR-103a-3p
- hsa-let-7g-5p
- hsa-miR-423-5p
- hsa-let-7a-5p

microRNA set: Highly expressed in Centrocyte
